MP_ABNORMAL_RETINA_OUTER_LIMITING_MEMBRANE_MORPHOLOGY
Mus musculus, MSigDB 2026.2.Mm, Mammalian Phenotype Ontology

any structural anomaly of the row of junctional complexes between the plasma membranes of rod segments and the Muller glia cells; this barrier separates the layer of inner and outer segments of the rods and cones from the outer nuclear layer and forms a blood-retina barrier

Exact source: MP:0010236

Members (5):
- Pfdn5 (prefoldin 5)
- Cdkn1b (cyclin dependent kinase inhibitor 1B)
- Ctnna1 (catenin alpha 1)
- Crb1 (crumbs family member 1, photoreceptor morphogenesis associated)
- Impdh1 (inosine monophosphate dehydrogenase 1)
